Organism: Mus musculus
Source: Mouse Genome Informatics, Mammalian Phenotype annotations of single-gene genotypes

Genes whose perturbation gives this phenotype (4):
- Katnal2 (katanin p60 subunit A-like 2): Katnal2<tm1a(EUCOMM)Wtsi>/Katnal2<tm1a(EUCOMM)Wtsi> PMID:29136647; Katnal2<m1Anu>/Katnal2<tm1a(EUCOMM)Wtsi> PMID:29136647
- Kcng4 (potassium voltage-gated channel, subfamily G, member 4): Kcng4<tm1(KOMP)Vlcg>/Kcng4<tm1(KOMP)Vlcg> PMID:27677211
- Lztfl1 (leucine zipper transcription factor-like 1): Lztfl1<tm1e(KOMP)Wtsi>/Lztfl1<tm1e(KOMP)Wtsi> PMID:34023333
- Wfdc15a (WAP four-disulfide core domain 15A): Wfdc15a<em1Ohbo>/Wfdc15a<em1Ohbo> PMID:39222051

Further genes annotated to more specific terms (48):
Adad2, Agbl5, Agpat1, Brme1, Cadm1, Ccdc159, Cfap58, Cib4, Cnot7, Cyp19a1, Dnaja1, Drc7, Dynlt2b, Fbxo24, Fshr, Ghr, Gmnc, Gtf2a1, H3f4, Hspa4, Hspbp1, Ip6k1, Katnal1, Kdm3a, Lhb,
Lipe, Mov10l1, Npepps, Orai1, Poc1b, Ppp1cc, Prdm9, Rbmxl2, repro21, Rfx2, Rnf216, Sbf1, Sec23ip, Sgo2a, Sox30, Sox8, Spag4, Spdya, Sppl2c, Tasp1, Tbpl1, Terc, Zmym3

Phenotype: abnormal elongated spermatid morphology
any structural anomaly of spermatids with an elongated morphology that are transcriptionally inert when the acrosome is fully developed
Identifier: MP:0014631
Synonyms: abnormal late spermatid morphology
Parent terms: is a abnormal spermatid morphology
Child terms with annotated genes: decreased elongated spermatid number (49); increased elongated spermatid number (1)
